Organism: Homo sapiens
Source: miEAA, NPInter mature

microRNAs (81):
hsa-miR-106a-3p, hsa-miR-106b-3p, hsa-miR-1251-5p, hsa-miR-1261, hsa-miR-1264, hsa-miR-1278, hsa-miR-132-3p, hsa-miR-136-3p, hsa-miR-140-3p, hsa-miR-155-3p, hsa-miR-17-3p, hsa-miR-187-3p, hsa-miR-200b-5p, hsa-miR-200c-3p, hsa-miR-203a-3p, hsa-miR-20a-3p, hsa-miR-20b-3p, hsa-miR-21-3p, hsa-miR-2117, hsa-miR-212-3p, hsa-miR-216b-5p, hsa-miR-224-3p, hsa-miR-26a-1-3p, hsa-miR-26a-2-3p, hsa-miR-302a-3p,
hsa-miR-302b-3p, hsa-miR-302c-3p, hsa-miR-302d-3p, hsa-miR-302e, hsa-miR-3151-5p, hsa-miR-3163, hsa-miR-3167, hsa-miR-3170, hsa-miR-371a-3p, hsa-miR-372-3p, hsa-miR-373-3p, hsa-miR-376c-3p, hsa-miR-421, hsa-miR-4260, hsa-miR-4266, hsa-miR-4273, hsa-miR-4276, hsa-miR-4282, hsa-miR-4284, hsa-miR-4287, hsa-miR-429, hsa-miR-4318, hsa-miR-488-3p, hsa-miR-513b-5p, hsa-miR-518a-3p,
hsa-miR-519d-3p, hsa-miR-520a-3p, hsa-miR-520b-3p, hsa-miR-520c-3p, hsa-miR-520d-3p, hsa-miR-520e-3p, hsa-miR-520f-3p, hsa-miR-520g-3p, hsa-miR-520h, hsa-miR-522-3p, hsa-miR-526b-3p, hsa-miR-527, hsa-miR-548c-3p, hsa-miR-548d-3p, hsa-miR-548h-5p, hsa-miR-548j-5p, hsa-miR-548t-5p, hsa-miR-577, hsa-miR-586, hsa-miR-590-3p, hsa-miR-595, hsa-miR-616-3p, hsa-miR-623, hsa-miR-633, hsa-miR-7153-5p,
hsa-miR-875-3p, hsa-miR-876-5p, hsa-miR-885-3p, hsa-miR-892a, hsa-miR-92a-2-5p, hsa-miR-93-3p

microRNA set: EIF2S1
